GO term: proton transmembrane transport
Species: Sus scrofa
Database: Gene Ontology annotations
Description: The directed movement of a proton across a membrane.
Identifier: GO:1902600
Synonyms: hydrogen ion transmembrane transport; hydrogen transmembrane transport
Parent terms: is a monoatomic cation transmembrane transport
Child terms with annotated genes: energy coupled proton transmembrane transport, against electrochemical gradient (3); synaptic vesicle lumen acidification (12)
Aspect: biological process
Evidence codes: IBA biological aspect of ancestor; IEA electronic annotation; ISS sequence or structural similarity; NAS non-traceable author statement

Genes annotated directly (4):
- ATP1A1 (ATPase Na+/K+ transporting subunit alpha 1): involved in, NAS PMID:24688018
- ATP1B1 (ATPase Na+/K+ transporting subunit beta 1): involved in, NAS PMID:24688018
- ATP5MC1 (ATP synthase membrane subunit c locus 1): involved in, IEA; ISS
- ATP6 (ATP synthase F0 subunit 6): involved in, ISS

Genes annotated directly: involved in, IEA (104):
SLC46A1, CYTB, ATP6V1E1, SLC25A11, TMEM175, SLC9B1, ATP5PB, ND3, A0A8W4FIE7, ATP5MC2, SLC9A5, SLC15A4, ATP6V0B, SLC9A7, SLC25A5, UQCRFS1, NDUFB7, ND4L, COX2, UCP2, ATP6V1C2, ATP5PF, GHITM, SLC18A3, ATP6V1C1,
ATP6V1B1, ATP6V1G1, ATP5F1B, ASIC5, A0A8D0RAI5, NDUFS3, SLC9A8, SLC9A4, ATP5ME, SLC47A2, SLC15A2, LETM1, A0A287BQK5, A0A287A2B0, ATP6V0D2, UCP3, ATP6V1G2, SLC9A2, SLC9A6, COX3, ATP6V0C, SLC32A1, A0A8W4FHQ9, SLC25A22, NDUFS4,
ATP5MG, SLC25A13, ND2, SLC9B2, NOX5, NNT, A0A8W4FN03, SLC9D1, NDUFS8, SLC9A1, SLC9A9, ATP5F1A, A0A8W4F6I5, CYC1, SLC25A4, ND6, SURF1, COX7A1, ATP6V1F, A0A4X1VAU5, LOC100519871, A0A8W4F7J4, SLC9A3, CTNS, A0A287BN31,
ATP6V1G3, SLC18B1, COX1, SLC18A2, NDUFV2, ATP5MC3, NDUFS2, STING1, SLC18A1, ATP5PD, NDUFS1, ATP6V1H, F1SMF9, ND1, ATP6V0D1, A0A8W4FK40, NDUFV1, SLC4A11, SLC9C1, A0A287BA99, CLCN7, SLC11A1, ATP4A, ATP8, ATP12A,
ATP6V1D, ATP6V0A1, ATP6V0A4, A0A287ANB6

Genes annotated directly: involved in, IBA (4):
- RNASEK (ribonuclease K)
- SLC36A1 (solute carrier family 36 member 1)
- SLC36A3 (solute carrier family 36 member 3)
- SLC36A2 (solute carrier family 36 member 2)

Genes annotated directly: involved in, IEA; IBA (14):
- A0A287A846
- A0A4X1TX98
- A0A5G2QGM6
- ATP6V0A2 (ATPase H+ transporting V0 subunit a2)
- ATP6V0E1 (ATPase H+ transporting V0 subunit e1)
- ATP6V0E2 (ATPase H+ transporting V0 subunit e2)
- ATP6V1A (ATPase H+ transporting V1 subunit A)
- ATP6V1B2 (ATPase H+ transporting V1 subunit B2)
- ATP6V1E2 (ATPase H+ transporting V1 subunit E2)
- HVCN1 (hydrogen voltage gated channel 1)
- OTOP1 (otopetrin 1)
- OTOP2 (otopetrin 2)
- OTOP3 (otopetrin 3)
- TCIRG1 (T cell immune regulator 1, ATPase H+ transporting V0 subunit a3)

Complexes and other annotated entities (2):
- Hydrogen:potassium-exchanging ATPase complex: involved in, IEA
- Sodium:potassium-exchanging ATPase complex, FXYD2 variant: involved in, NAS PMID:24688018

Further genes annotated to more specific terms (5):
- ND5 (NADH dehydrogenase subunit 5)
- NDUFS7 (NADH:ubiquinone oxidoreductase core subunit S7)
- ND4 (NADH dehydrogenase subunit 4)
- ATP6AP2 (ATPase H+ transporting accessory protein 2)
- CLCN3 (chloride voltage-gated channel 3)
